Relations of Homo sapiens BAIAP2 in curated interaction databases, through Pathway Commons

BAIAP2 interacts with ABI1 (IntAct/BioGRID) [PMID 15289329, 26186194, 26496610, 28514442, 33961781, 35271311]; ABI2 (BioGRID) [PMID 33961781, 35271311]; ACE2 (BioGRID) [PMID 34709727]; ACTA1 (IntAct) [PMID 17292833]; ACTB (IntAct/BioGRID) [PMID 12598619, 19171758, 34079125, 35271311]; ACTC1 (BioGRID) [PMID 30890647]; ACTG1 (BioGRID) [PMID 35271311]; ACTR2 (BioGRID) [PMID 35271311]; ADGRB1 (BioGRID/HPRD) [PMID 10343108]; AKT1 (BioGRID) [PMID 17430976]; APP (BioGRID) [PMID 21832049]; ARL15 (BioGRID) [PMID 35844135]; ARL3 (BioGRID) [PMID 35271311]; ARL4C (BioGRID) [PMID 35844135]; ARL6IP6 (BioGRID) [PMID 35271311]; ARL8A (BioGRID) [PMID 35271311]; ARL8B (BioGRID) [PMID 35271311]; ARMC8 (BioGRID) [PMID 33961781]; ATN1 (IntAct/BioGRID/HPRD) [PMID 10332026, 16713569, 32814053]; ATXN1 (IntAct) [PMID 32814053]; AXL (IntAct/BioGRID) [PMID 35384245]; BAIAP2L1 (IntAct/BioGRID) [PMID 26186194, 26496610, 28514442, 32296183, 33961781, 35271311]; BICD2 (BioGRID) [PMID 28718761]; BMI1 (IntAct/BioGRID) [PMID 34316702]; BRD4 (BioGRID) [PMID 21555454, 30554943].
BAIAP2 interacts with BRK1 (BioGRID) [PMID 33961781, 35271311]; C11orf52 (BioGRID) [PMID 34079125]; C19orf25 (IntAct/BioGRID) [PMID 21516116, 25416956]; C6orf132 (BioGRID) [PMID 33961781]; CAMK2G (BioGRID) [PMID 35271311]; CBY1 (IntAct/BioGRID) [PMID 27173435]; CCDC6 (BioGRID) [PMID 32062451]; CCNF (BioGRID) [PMID 36114006]; CDC42 (IntAct/DIP/BioGRID/HPRD) [PMID 11130076, 11157984, 11696321, 12504591, 14676191, 17430976 and 7 more]; CDH1 (BioGRID) [PMID 25468996]; CFTR (IntAct) [PMID 31324722, 36012204]; CHAT (IntAct) [PMID 32814053]; CHMP6 (IntAct/BioGRID) [PMID 26496610]; CLDN4 (BioGRID) [PMID 36237976]; COG6 (IntAct/BioGRID) [PMID 32296183]; CRY1 (IntAct/BioGRID) [PMID 26496610]; CRYAA (IntAct) [PMID 32814053]; CSNK1E (IntAct/BioGRID) [PMID 26496610]; CSNK1G3 (BioGRID) [PMID 35271311]; CXADR (BioGRID) [PMID 34079125]; CYFIP1 (IntAct/BioGRID/HPRD) [PMID 14676191, 26186194, 26496610, 33961781, 35271311]; CYFIP2 (BioGRID/HPRD) [PMID 14676191, 26186194, 33961781, 35271311]; DAPK1 (IntAct/BioGRID) [PMID 29513927]; DDX39B (BioGRID) [PMID 35973989]; DECR1 (IntAct/BioGRID) [PMID 26496610].
BAIAP2 interacts with DIAPH1 (HPRD) [PMID 10814512]; DISC1 (IntAct) [PMID 31413325]; DLG4 (BioGRID) [PMID 15255944]; DNAJC5 (BioGRID) [PMID 33957083]; DNM2 (IntAct) [PMID 32814053]; DNMBP (IntAct) [PMID 11696321]; DOCK7 (HPRD) [PMID 14676191]; DPP4 (BioGRID) [PMID 34709727]; EGFR (IntAct/BioGRID) [PMID 24189400, 24658140, 25402006, 31980649, 35384245]; ENAH (IntAct/BioGRID/HPRD) [PMID 11696321]; EPHA4 (IntAct/BioGRID) [PMID 35384245]; EPHA7 (IntAct/BioGRID) [PMID 35384245]; EPHB2 (IntAct/BioGRID) [PMID 35384245]; EPS8 (IntAct/DIP/BioGRID/HPRD) [PMID 15289329, 16189514, 19564905, 24076653, 24584464, 25416956 and 4 more]; EPS8L1 (BioGRID) [PMID 33961781]; ERG28 (IntAct/BioGRID/HPRD) [PMID 16169070]; ESPN (BioGRID/HPRD) [PMID 12598619, 33961781]; ESR1 (IntAct/BioGRID) [PMID 31527615]; ESR2 (BioGRID) [PMID 29509190]; EVL (IntAct) [PMID 24076653]; FAM114A2 (HPRD) [PMID 15866167]; FGFR1 (IntAct/BioGRID) [PMID 35384245]; FGFR3 (IntAct) [PMID 32814053]; FGFR4 (IntAct/BioGRID) [PMID 35384245]; FMR1 (IntAct) [PMID 31413325].
BAIAP2 interacts with GDAP1 (IntAct) [PMID 32814053]; GFAP (IntAct) [PMID 32814053]; GID4 (BioGRID) [PMID 33961781]; GRB10 (IntAct/BioGRID) [PMID 25814554]; H1-5 (IntAct/BioGRID) [PMID 30021884]; HDAC6 (BioGRID) [PMID 35676659]; HECW2 (BioGRID) [PMID 24163370]; HNRNPL (BioGRID) [PMID 28611215]; HOXD8 (IntAct/BioGRID) [PMID 32296183]; HRAS (IntAct/BioGRID) [PMID 30194290, 30442766, 30639242]; HSPA1A (BioGRID) [PMID 32687490]; HSPA1B (BioGRID) [PMID 32687490]; HSPA7 (BioGRID) [PMID 32687490]; HSPA8 (BioGRID) [PMID 32687490]; HTT (IntAct) [PMID 17500595, 32814053]; IFITM3 (BioGRID) [PMID 34709727]; JPH3 (IntAct) [PMID 32814053]; KANK1 (IntAct/HPRD) [PMID 19171758]; KCNK3 (IntAct) [PMID 36012204]; KCTD20 (HPRD) [PMID 14676191]; KCTD3 (IntAct/BioGRID) [PMID 27173435]; KDM1A (IntAct/BioGRID) [PMID 23455924]; KIF13B (IntAct/BioGRID) [PMID 27173435]; KIF1B (IntAct) [PMID 32814053]; KLK6 (IntAct) [PMID 32814053].
BAIAP2 interacts with KRAS (IntAct/BioGRID) [PMID 30194290, 30442766, 30639242, 34079125, 35271311]; KSR1 (IntAct/BioGRID) [PMID 27173435]; LAMP1 (IntAct/BioGRID) [PMID 29568061, 34079125]; LIN7A (HPRD) [PMID 14596909]; LIN7C (HPRD) [PMID 14596909]; LTK (IntAct/BioGRID) [PMID 35384245]; LYN (BioGRID) [PMID 34079125]; MAPT (IntAct/BioGRID) [PMID 32357304]; MARK2 (BioGRID) [PMID 24165937]; MDM2 (IntAct) [PMID 20195357]; MKI67 (IntAct/BioGRID) [PMID 26949251]; MPZL1 (IntAct/BioGRID) [PMID 26496610]; MTCL1 (HPRD) [PMID 14676191]; MYBBP1A (HPRD) [PMID 14676191]; MYCN (BioGRID) [PMID 35013218]; NCK1 (BioGRID) [PMID 33961781]; NCK2 (IntAct/BioGRID) [PMID 26186194, 28514442, 33961781]; NCKAP1 (IntAct/BioGRID) [PMID 26186194, 28514442, 33961781, 35271311]; NCKIPSD (IntAct/BioGRID/HPRD) [PMID 16189514, 19460367, 28514442, 33961781]; NDUFA12 (BioGRID) [PMID 35271311]; NEDD4 (BioGRID) [PMID 19953087]; NHERF1 (BioGRID) [PMID 33961781]; NHERF2 (BioGRID) [PMID 33961781]; NHSL3 (IntAct/BioGRID) [PMID 26186194, 26496610, 28514442, 33961781, 35271311]; NIN (IntAct/BioGRID) [PMID 26638075].
BAIAP2 interacts with NRAS (IntAct/BioGRID) [PMID 30194290, 30442766]; NRDC (IntAct/BioGRID) [PMID 30021884]; NRIP1 (IntAct) [PMID 35914814]; NRP1 (BioGRID) [PMID 34709727]; NTRK1 (IntAct/BioGRID) [PMID 35384245]; NTRK3 (IntAct/BioGRID) [PMID 35384245]; NUP43 (BioGRID) [PMID 26912792]; NUPR1 (BioGRID) [PMID 32780723]; OGT (BioGRID) [PMID 32994395]; PAK1 (BioGRID/HPRD) [PMID 11130076, 14970201]; PBX2 (BIND/IntAct/HPRD) [PMID 14667819]; PCM1 (IntAct/BioGRID) [PMID 26638075, 32062451]; PDE2A (BioGRID) [PMID 33087821]; PEX26 (IntAct) [PMID 32814053]; PFN1 (BioGRID) [PMID 34079125]; PKNOX1 (IntAct) [PMID 35914814]; PNMA1 (HPRD) [PMID 14676191]; PNMA2 (HPRD) [PMID 14676191]; PPIL2 (IntAct/BioGRID) [PMID 26496610]; PPP2CB (HPRD) [PMID 14676191]; PPP2R1A (HPRD) [PMID 14676191]; PRKACA (BioGRID) [PMID 33957083]; PRKCI (HPRD) [PMID 14676191]; PRR13 (IntAct/BioGRID) [PMID 25416956]; PTPN11 (IntAct) [PMID 35384245].
BAIAP2 interacts with PTPRA (IntAct/BioGRID) [PMID 27880917, 32062451]; PTPRE (IntAct/BioGRID) [PMID 27880917]; RAB11FIP1 (IntAct/BioGRID) [PMID 26496610]; RAB11FIP2 (IntAct/BioGRID) [PMID 26496610]; RAB35 (BioGRID) [PMID 34079125]; RAB3IP (IntAct/BioGRID) [PMID 27173435]; RAC1 (IntAct/BioGRID/HPRD) [PMID 11130076, 11157984, 11595749, 11696321, 12054568, 17003044 and 2 more]; RAC2 (BioGRID) [PMID 31871319]; RAC3 (BioGRID) [PMID 31871319]; RAF1 (BioGRID) [PMID 36244648]; RAMP3 (HPRD) [PMID 14676191]; RAP1GDS1 (IntAct/BioGRID) [PMID 26186194, 28514442]; RBM26 (IntAct/BioGRID) [PMID 26496610]; RET (BioGRID) [PMID 26638075, 32062451]; RHOA (BioGRID/HPRD) [PMID 9857026, 11157984, 31871319]; RHOB (BioGRID) [PMID 31871319, 34079125]; RHOD (BioGRID) [PMID 31871319]; RHOF (BioGRID) [PMID 31871319]; RHOG (BioGRID) [PMID 31871319]; RHOH (BioGRID) [PMID 31871319]; RHOJ (BioGRID) [PMID 31871319]; RHOQ (BioGRID) [PMID 31871319]; RHOU (BioGRID) [PMID 31871319]; RHOV (BioGRID) [PMID 31871319]; RND1 (BioGRID) [PMID 31871319].
BAIAP2 interacts with RNF41 (HPRD) [PMID 14676191]; ROR1 (IntAct/BioGRID) [PMID 35384245]; ROR2 (IntAct/BioGRID) [PMID 35384245]; RPL14 (IntAct/BioGRID) [PMID 30021884]; RRAS2 (HPRD) [PMID 12384139]; RTN4 (BioGRID) [PMID 21988832]; SF3A2 (IntAct/BioGRID) [PMID 32296183]; SF3B4 (IntAct/BioGRID) [PMID 25416956]; SFN (IntAct/BioGRID) [PMID 36931259]; SHANK1 (BioGRID/HPRD) [PMID 12504591, 15255944]; SHANK2 (IntAct/BioGRID/HPRD) [PMID 12504591, 32296183]; SHANK3 (IntAct/BioGRID) [PMID 21653829]; SLC18A2 (BioGRID) [PMID 33961781]; SMARCA4 (HPRD) [PMID 14676191]; SRPK2 (IntAct/BioGRID) [PMID 23602568]; SRRT (BioGRID) [PMID 33961781]; ST6GALNAC6 (BioGRID) [PMID 33961781]; STAU1 (BioGRID) [PMID 36232890]; STX6 (BioGRID) [PMID 34079125]; STX7 (BioGRID) [PMID 34079125]; TBX5 (IntAct/BioGRID) [PMID 32296183, 35182466]; TFB1M (IntAct/BioGRID) [PMID 26496610]; TMPRSS11B (BioGRID) [PMID 34709727]; TNIP2 (BioGRID) [PMID 27609421]; TOM1L1 (HPRD) [PMID 14596909].
BAIAP2 interacts with TP53BP2 (IntAct/BioGRID) [PMID 25416956, 32296183]; TRAPPC11 (BioGRID) [PMID 35271311]; TRAPPC2 (BioGRID) [PMID 35271311]; TRAPPC2B (BioGRID) [PMID 35271311]; TRIM25 (BioGRID) [PMID 29117863]; TRIM67 (BioGRID) [PMID 36215168]; UBQLN1 (IntAct) [PMID 32814053]; USP7 (HPRD) [PMID 14676191]; USP9X (HPRD) [PMID 14676191]; VASP (IntAct/BioGRID) [PMID 24076653, 34079125]; WASF1 (IntAct/BioGRID) [PMID 11130076, 33961781, 35271311]; WASF2 (IntAct/BioGRID/HPRD) [PMID 11130076, 20621182, 26186194, 26496610, 28514442, 33961781 and 1 more]; WASL (IntAct/BioGRID) [PMID 21988832, 26496610]; WDR26 (BioGRID) [PMID 33961781]; WFS1 (IntAct) [PMID 32814053]; WWOX (BioGRID) [PMID 24550385]; WWP2 (BioGRID) [PMID 31048545]; YWHAB (IntAct/BioGRID) [PMID 24255178, 28514442, 33961781, 35271311, 36931259]; YWHAE (IntAct/BioGRID/HPRD) [PMID 14970201, 17979178, 35271311, 36931259]; YWHAG (IntAct/BioGRID/HPRD) [PMID 15324660, 17353931, 28514442, 33961781, 35271311, 36931259]; YWHAH (IntAct/BioGRID/HPRD) [PMID 14676191, 17979178, 28514442, 33961781, 35271311, 36931259]; YWHAQ (IntAct/BioGRID) [PMID 28514442, 33961781, 35271311, 36931259]; YWHAZ (IntAct/BioGRID/HPRD) [PMID 14676191, 14970201, 19933840, 25266655, 28514442, 33961781 and 2 more]; ZBTB21 (IntAct/BioGRID) [PMID 27173435]; ZDHHC17 (IntAct/BioGRID) [PMID 24705354].
BAIAP2 interacts with ZFPL1 (BioGRID) [PMID 34079125]; ZRANB1 (BioGRID) [PMID 35944360].